# peptide metabolic process

Organism: Gallus gallus
Source: Gene Ontology annotations
Aspect: biological process
Evidence codes: IBA biological aspect of ancestor; IEA electronic annotation

The chemical reactions and pathways involving peptides, compounds of two or more amino acids where the alpha carboxyl group of one is bound to the alpha amino group of another.

Genes annotated directly (3):
- ABCB9 (ATP binding cassette subfamily B member 9): involved in, IEA
- PAM (peptidylglycine alpha-amidating monooxygenase): involved in, IEA
- THOP1 (thimet oligopeptidase 1): involved in, IEA

Genes annotated directly: involved in, IBA (5):
CPD, CPE, CPM, CPN1, CPZ

Shown not to apply (1):
- AEBP1 (AE binding protein 1): involved in, IBA

Further genes annotated to more specific terms (28):
- NPEPPS (aminopeptidase puromycin sensitive)
- AASDH (aminoadipate-semialdehyde dehydrogenase)
- LTA4H (leukotriene A4 hydrolase)
- ADAMTS13 (ADAM metallopeptidase with thrombospondin type 1 motif 13)
- DMD (dystrophin)
- GCLM (glutamate-cysteine ligase modifier subunit)
- PCSK1 (proprotein convertase subtilisin/kexin type 1)
- HAGH (hydroxyacylglutathione hydrolase)
- PCSK5 (proprotein convertase subtilisin/kexin type 5)
- ECE1 (endothelin converting enzyme 1)
- GCLC (glutamate-cysteine ligase catalytic subunit)
- LVRN (laeverin)
- GSS (glutathione synthetase)
- LANCL1 (LanC like 1)
- IDE (insulin degrading enzyme)
- TPP1 (tripeptidyl peptidase 1)
- ACE (angiotensin I converting enzyme)
- ENPEP (glutamyl aminopeptidase)
- CNDP2 (CNDP dipeptidase 2 (metallopeptidase M20 family))
- ANPEP (alanyl aminopeptidase, membrane)
- ERAP1 (endoplasmic reticulum aminopeptidase 1)
- MGST2 (microsomal glutathione S-transferase 2)
- FURIN (furin, paired basic amino acid cleaving enzyme)
- CTSH (cathepsin H)
- SLC1A1 (solute carrier family 1 member 1)
- LANCL2 (LanC like 2)
- SLC1A2 (solute carrier family 1 member 2)
- TRHDE (thyrotropin releasing hormone degrading enzyme)

Identifier: GO:0006518
Synonyms: peptide metabolism
Parent terms: is a metabolic process
Child terms with annotated genes: peptide modification (3); peptide biosynthetic process (13); peptide catabolic process (13)
